GO term: asparaginyl-tRNA aminoacylation
Species: Rattus norvegicus
Database: Gene Ontology annotations
Description: The process of coupling asparagine to asparaginyl-tRNA, catalyzed by asparaginyl-tRNA synthetase. The asparaginyl-tRNA synthetase is a class-II synthetase. The activated amino acid is transferred to the 3'-OH group of an asparagine-accetping tRNA.
Identifier: GO:0006421
Parent terms: is a tRNA aminoacylation for protein translation
Child terms with annotated genes: mitochondrial asparaginyl-tRNA aminoacylation (1)
Aspect: biological process
Evidence codes: IBA biological aspect of ancestor; IEA electronic annotation; ISO sequence orthology

Genes annotated directly (2):
- Nars1 (asparaginyl-tRNA synthetase 1): involved in, IEA; IBA; ISO
- Nars2 (asparaginyl-tRNA synthetase 2, mitochondrial): involved in, IEA; IBA

Further genes annotated to more specific terms (1):
Dars2
